Lung_not_cancer_Woodruff05_30genes
Homo sapiens, GeneSigDB

Table 4. Genes differentially expressed in human smokers and at least one mouse model of emphysema

Tissue: Lung not cancer
Study organism: Human
Platform: multiple platforms
Source paper: PMID 16166618, Table41

Genes (26):
RGS2 CCR5 FLT1 ITSN1 THBS1 SLC26A11 RAB11FIP5 NFIA TMEM273 RND3 TGFBR1 FAM20C CCL2 BASP1 IGF1 FGR CSTB NR4A2 TREM2 WWTR1 GSR PLA2G7 SLC7A11 C2 MMP12
SPP1
